GO term: glyoxylate metabolic process
Species: Sus scrofa
Database: Gene Ontology annotations
Description: The chemical reactions and pathways involving glyoxylate, the anion of glyoxylic acid, HOC-COOH.
Identifier: GO:0046487
Synonyms: glyoxylate metabolism
Parent terms: is a aldehyde metabolic process; is a monocarboxylic acid metabolic process
Child terms with annotated genes: glyoxylate catabolic process (3)
Aspect: biological process
Evidence codes: IBA biological aspect of ancestor; IEA electronic annotation

Genes annotated directly (4):
- HOGA1 (4-hydroxy-2-oxoglutarate aldolase 1): involved in, IEA
- HYI (hydroxypyruvate isomerase (putative)): involved in, IBA
- AGXT (alanine--glyoxylate aminotransferase): involved in, IEA
- GRHPR (glyoxylate and hydroxypyruvate reductase): involved in, IEA

Further genes annotated to more specific terms (1):
AGXT2
